Organism: Mus musculus (genes given as human orthologs)
Source: Harmonizome dataset MPO Gene-Phenotype Associations
Set type: phenotype
Association: gene-phenotype associations from phenotyping studies of knockout mice
Measurement: association by various assays depending on phenotype

Genes (59):
- IFIT2 (interferon induced protein with tetratricopeptide repeats 2)
- RORA (RAR related orphan receptor A)
- WNT3A (Wnt family member 3A)
- MAP1B (microtubule associated protein 1B)
- LBX1 (ladybird homeobox 1)
- BTD (biotinidase)
- MTM1 (myotubularin 1)
- CACNA2D2 (calcium voltage-gated channel auxiliary subunit alpha2delta 2)
- COL1A1 (collagen type I alpha 1 chain)
- GALC (galactosylceramidase)
- COQ9 (coenzyme Q9)
- EGR2 (early growth response 2)
- HEXB (hexosaminidase subunit beta)
- CDKN2A (cyclin dependent kinase inhibitor 2A)
- NR1H2 (nuclear receptor subfamily 1 group H member 2)
- EPG5 (ectopic P-granules 5 autophagy tethering factor)
- SCYL1 (SCY1 like pseudokinase 1)
- LTBP3 (latent transforming growth factor beta binding protein 3)
- GPR161 (G protein-coupled receptor 161)
- PPT1 (palmitoyl-protein thioesterase 1)
- MBP (myelin basic protein)
- RYR1 (ryanodine receptor 1)
- PMP22 (peripheral myelin protein 22)
- AIRE (autoimmune regulator)
- ZIC2 (Zic family zinc finger 2)
- CYCS (cytochrome c, somatic)
- PSAP (prosaposin)
- GAA (alpha glucosidase)
- SUZ12 (SUZ12 polycomb repressive complex 2 subunit)
- TWSG1 (twisted gastrulation BMP signaling modulator 1)
- KCNJ10 (potassium inwardly rectifying channel subfamily J member 10)
- UCHL1 (ubiquitin C-terminal hydrolase L1)
- NDRG1 (N-myc downstream regulated 1)
- TACC3 (transforming acidic coiled-coil containing protein 3)
- FA2H (fatty acid 2-hydroxylase)
- CLCN1 (chloride voltage-gated channel 1)
- TENM4 (teneurin transmembrane protein 4)
- ZNF106 (zinc finger protein 106)
- L1CAM (L1 cell adhesion molecule)
- MYH4 (myosin heavy chain 4)
- MCOLN1 (mucolipin TRP cation channel 1)
- VEGFA (vascular endothelial growth factor A)
- ATP7A (ATPase copper transporting alpha)
- NOTO (notochord homeobox)
- LAMA2 (laminin subunit alpha 2)
- CD86 (CD86 molecule)
- CHRNG (cholinergic receptor nicotinic gamma subunit)
- PLP1 (proteolipid protein 1)
- DLL3 (delta like canonical Notch ligand 3)
- PSEN1 (presenilin 1)
- MPZ (myelin protein zero)
- FKBP8 (FKBP prolyl isomerase 8)
- CLN8 (CLN8 transmembrane ER and ERGIC protein)
- SCN8A (sodium voltage-gated channel alpha subunit 8)
- CNP (2',3'-cyclic nucleotide 3' phosphodiesterase)
- PLA2G6 (phospholipase A2 group VI)
- UGT8 (UDP glycosyltransferase 8)
- DBNL (drebrin like)
- IGHMBP2 (immunoglobulin mu DNA binding protein 2)

Set: hindlimb paralysis
loss of power of voluntary movement in the muscles of the hindlimb through injury or disease of it or its nerve supply (Mammalian Phenotype Ontology, MP_0000755)
Link: http://www.informatics.jax.org/searches/Phat.cgi?id=MP:0000755
